Organism: Homo sapiens
Source: Harmonizome dataset COMPARTMENTS Text-mining Protein Localization Evidence Scores
Set type: cellular component
Association: protein-cellular component associations from automated text-mining of biomedical literature
Measurement: association by text-mining

Genes (69):
- STAM (signal transducing adaptor molecule)
- USP8 (ubiquitin specific peptidase 8)
- HGS (hepatocyte growth factor-regulated tyrosine kinase substrate)
- STAM2 (signal transducing adaptor molecule 2)
- TOM1 (target of myb1 membrane trafficking protein)
- TOM1L1 (target of myb1 like 1 membrane trafficking protein)
- TOM1L2 (target of myb1 like 2 membrane trafficking protein)
- TSG101 (tumor susceptibility 101)
- VPS4A (vacuolar protein sorting 4 homolog A)
- DTX3L (deltex E3 ubiquitin ligase 3L)
- CHMP3 (charged multivesicular body protein 3)
- RNF11 (ring finger protein 11)
- PTPN23 (protein tyrosine phosphatase non-receptor type 23)
- TOLLIP (toll interacting protein)
- RNF41 (ring finger protein 41)
- CHMP6 (charged multivesicular body protein 6)
- CXCR4 (C-X-C motif chemokine receptor 4)
- ZFYVE9 (zinc finger FYVE-type containing 9)
- SCAMP3 (secretory carrier membrane protein 3)
- UBD (ubiquitin like modifier D)
- LMTK2 (lemur tail kinase 2)
- PLPP6 (phospholipid phosphatase 6)
- NEDD4 (NEDD4 E3 ubiquitin protein ligase)
- UBE4B (ubiquitination factor E4B)
- CHMP4B (charged multivesicular body protein 4B)
- EGFR (epidermal growth factor receptor)
- CHMP4A (charged multivesicular body protein 4A)
- SNF8 (SNF8 subunit of ESCRT-II)
- VPS54 (VPS54 subunit of GARP complex)
- STAB1 (stabilin 1)
- MYLIP (myosin regulatory light chain interacting protein)
- PRKN (parkin RBR E3 ubiquitin protein ligase)
- NEDD4L (NEDD4 like E3 ubiquitin protein ligase)
- CHMP5 (charged multivesicular body protein 5)
- CBL (Cbl proto-oncogene)
- SPRY2 (sprouty RTK signaling antagonist 2)
- VPS36 (vacuolar protein sorting 36 homolog)
- ITCH (itchy E3 ubiquitin protein ligase)
- GGA2 (golgi associated, gamma adaptin ear containing, ARF binding protein 2)
- VPS25 (vacuolar protein sorting 25 homolog)
- GGA3 (golgi associated, gamma adaptin ear containing, ARF binding protein 3)
- ARRB1 (arrestin beta 1)
- CCR4 (C-C motif chemokine receptor 4)
- CHMP2B (charged multivesicular body protein 2B)
- IL4R (interleukin 4 receptor)
- VPS28 (VPS28 subunit of ESCRT-I)
- RAD23B (RAD23 nucleotide excision repair protein B)
- SPRY1 (sprouty RTK signaling antagonist 1)
- KDR (kinase insert domain receptor)
- OPTN (optineurin)
- GIPC1 (GIPC PDZ domain containing family member 1)
- GGA1 (golgi associated, gamma adaptin ear containing, ARF binding protein 1)
- PDXK (pyridoxal kinase)
- CHMP2A (charged multivesicular body protein 2A)
- CALCOCO2 (calcium binding and coiled-coil domain 2)
- STAB2 (stabilin 2)
- SNX1 (sorting nexin 1)
- VPS35 (VPS35 retromer complex component)
- EEA1 (early endosome antigen 1)
- CD63 (CD63 molecule)
- DAB2 (DAB adaptor protein 2)
- SORT1 (sortilin 1)
- CXCL12 (C-X-C motif chemokine ligand 12)
- CXCR1 (C-X-C motif chemokine receptor 1)
- GRB2 (growth factor receptor bound protein 2)
- BST2 (bone marrow stromal cell antigen 2)
- PIK3C3 (phosphatidylinositol 3-kinase catalytic subunit type 3)
- PARD6A (par-6 family cell polarity regulator alpha)
- CXCR2 (C-X-C motif chemokine receptor 2)

Gene list: escrt-0 complex
A protein complex required for the recycling of Golgi proteins, formation of lumenal membranes and sorting of ubiquitinated proteins into those membranes. This complex includes Vps1p and Hse1p in yeast and the Hrs and STAM proteins in mammals. (Gene Ontology, GO_0033565)
